# Okazaki fragment processing involved in mitotic DNA replication

Organism: Candida albicans SC5314
Source: Gene Ontology annotations
Aspect: biological process
Evidence codes: IBA biological aspect of ancestor; IEA electronic annotation

Any DNA replication, Okazaki fragment processing that is involved in mitotic cell cycle DNA replication.

Genes annotated directly (3):
- CAALFM_C300830CA (DNA ligase (ATP)): acts upstream of or within, IEA | involved in, IBA
- CAALFM_C106630WA (chromatin-binding protein): acts upstream of or within, IEA
- DNA2 (bifunctional ATP-dependent DNA helicase/ssDNA endodeoxyribonuclease): acts upstream of or within, IEA

Identifier: GO:1903461
Synonyms: DNA replication, Okazaki fragment processing involved in DNA replication involved in S phase involved in mitotic cell cycle; DNA replication, Okazaki fragment processing involved in DNA replication involved in S-phase involved in mitotic cell cycle; DNA replication, Okazaki fragment processing involved in mitotic nuclear cell cycle DNA replication
Parent terms: is a DNA replication, Okazaki fragment processing; is a mitotic cell cycle process; part of mitotic DNA replication
